phototransduction
Sus scrofa, Gene Ontology annotations

The sequence of reactions within a cell required to convert absorbed photons into a molecular signal.

Identifier: GO:0007602
Parent terms: is a signal transduction; is a detection of light stimulus
Child terms with annotated genes: phototransduction, visible light (7); phototransduction, UV (1); G protein-coupled opsin signaling pathway (2)
Aspect: biological process
Evidence codes: IBA biological aspect of ancestor; IEA electronic annotation

Genes annotated directly (4):
- RGR (retinal G protein coupled receptor): involved in, IEA; IBA
- OPN1SW (opsin 1, short wave sensitive): involved in, IEA; IBA
- RHO (rhodopsin): involved in, IEA; IBA
- OPN1LW (opsin 1, long wave sensitive): involved in, IEA

Genes annotated directly: involved in, IBA (4):
CABP4, RRH, OPN5, CABP5

Further genes annotated to more specific terms (6):
CHRM1, GNA11, GNAQ, GNAT1, GNAT3, PDE6C
